Organism: Homo sapiens
Source: DGIdb

Targets (4):
- ABCB1 (ATP binding cassette subfamily B member 1): PharmGKB
- IFNL3 (interferon lambda 3): PharmGKB
- IFNL4 (interferon lambda 4 (gene/pseudogene)): PharmGKB
- OPRM1 (opioid receptor mu 1): PharmGKB

Compound: highly active antiretroviral therapy (haart)
